# WNK2 (WNK lysine deficient protein kinase 2)

Organism: Homo sapiens
Source: PTMsigDB
Category: kinase substrate sites from in vitro kinase-to-phosphosite screens

Substrates and sites (21):
- PTGES3 (prostaglandin E synthase 3): S82
- CTNNA1 (catenin alpha 1): S668
- RPL27A (ribosomal protein L27a): S106
- TPI1 (triosephosphate isomerase 1): S106
- CAPN1 (calpain 1): S474
- PLPBP (pyridoxal phosphate binding protein): S244
- HNRNPU (heterogeneous nuclear ribonucleoprotein U): S780
- ANXA5 (annexin A5): T8
- ANXA1 (annexin A1): S170
- RPSA (ribosomal protein SA): S2
- EPRS1 (glutamyl-prolyl-tRNA synthetase 1): S880
- EPHB1 (EPH receptor B1): T160; Y155; Y161
- PKN2 (protein kinase N2): T910
- EPHB2 (EPH receptor B2): T601; Y602
- SRPRB (SRP receptor subunit beta): S257
- GSK3A (glycogen synthase kinase 3 alpha): S278
- GIGYF2 (GRB10 interacting GYF protein 2): S189; T188
- SET (SET nuclear proto-oncogene): S141
- ATIC (5-aminoimidazole-4-carboxamide ribonucleotide formyltransferase/IMP cyclohydrolase): S201
- KRT18 (keratin 18): S305
- EEF1D (eukaryotic translation elongation factor 1 delta): S70
